molybdopterin-synthase sulfurtransferase activity
Danio rerio, Gene Ontology annotations

Catalysis of the reaction: [Molybdopterin-synthase sulfur-carrier protein]-Gly-Gly-AMP + [cysteine desulfurase]-S-sulfanyl-L-cysteine = AMP [molybdopterin-synthase sulfur-carrier protein]-Gly-NH-CH(2)-C(O)SH + cysteine desulfurase.

Identifier: GO:0061604
Parent terms: is a sulfurtransferase activity
Aspect: molecular function
Evidence codes: IEA electronic annotation; ISS sequence or structural similarity

Genes annotated directly (1):
- mocs3 (molybdenum cofactor synthesis 3): enables, IEA; ISS
